Naja melanoleuca: curated Gene Ontology annotations
Source: UniProt-GOA
Evidence codes: EXP inferred from experiment; ISS sequence or structural similarity

extracellular region (cellular component, GO:0005576)
- P0DQQ1 (Long neurotoxin Tx-NM2): located in, EXP PMID:33672715
- P01388 (Long neurotoxin 2): located in, EXP PMID:4112538; located in, EXP PMID:33672715
- P01400 (Weak toxin S4C11): located in, EXP PMID:1164509
- P0DQQ2 (Long neurotoxin Tx-NM3-1): located in, EXP PMID:33672715
- P01424 (Short neurotoxin 1): located in, EXP PMID:4112538
- P01474 (Cytotoxin homolog 2): located in, EXP PMID:4842298
- P01383 (Long neurotoxin 1): located in, EXP PMID:4830190
- P0DQQ3 (Muscarinic toxin-like protein Tx-NM3-2): located in, ISS
- P01473 (Cytotoxin homolog 3): located in, EXP PMID:1175634
